Organism: Rattus norvegicus
Source: Alliance of Genome Resources disease annotations
Evidence codes: IEA electronic annotation

Associated genes (3):
- Myrf (myelin regulatory factor): implicated via orthology, IEA based on MYRF (Hsa)
- Mfrp (membrane frizzled-related protein): implicated via orthology, IEA based on MFRP (Hsa)
- Nog (noggin): implicated via orthology, IEA based on NOG (Hsa)

Further genes annotated to more specific terms (6):
- Colec11 (collectin sub-family member 11)
- Foxl2 (forkhead box L2)
- Chn1 (chimerin 1)
- Mafb (MAF bZIP transcription factor B)
- Bmp4 (bone morphogenetic protein 4)
- Sall4 (spalt-like transcription factor 4)

Disease: hyperopia
A refractive error that is characterized by rays of light entering the eye parallel to the optic axis are brought to a focus behind the retina, as a result of the eyeball being too short from front to back.
Identifier: DOID:9834
Synonyms: far-sightedness; farsightedness; hypermetropia
Parent terms: is a refractive error
Child terms with annotated genes: tarsal-carpal coalition syndrome (1); strabismus (6)
